microRNA set: DLK1
Species: Homo sapiens
Database: miEAA, miRTarBase mature

microRNAs (12):
hsa-miR-4773 hsa-miR-7978 hsa-miR-1-3p hsa-miR-4299 hsa-miR-4802-3p hsa-miR-3187-3p hsa-miR-206 hsa-miR-4456 hsa-miR-15a-5p hsa-miR-613 hsa-miR-548q hsa-miR-4529-5p
